Organism: Canis lupus familiaris
Source: Gene Ontology annotations
Aspect: biological process
Evidence codes: IBA biological aspect of ancestor; IEA electronic annotation

Genes annotated directly (1):
- CEND1 (cell cycle exit and neuronal differentiation 1): involved in, IBA; IEA

GO term: cerebellar granular layer maturation
A developmental process, independent of morphogenetic (shape) change, that is required for the cerebellar granular layer to attain its fully functional state. The granular layer is the innermost layer of the cerebellar cortex. This layer contains densely packed small neurons, mostly granule cells. Some Golgi cells are found at the outer border. Granule neurons send parallel fibers to the upper molecular layer, where they synapse with Purkinje cell dendrites. Mossy fibers from the pontine nuclei in the white matter synapse with granule cell axons, Golgi cell axons and unipolar brush interneuron axons at cerebellar glomeruli in the granule cell layer.
Identifier: GO:0021686
Parent terms: is a anatomical structure maturation; part of cerebellar granular layer development; part of cerebellar cortex maturation
